PRDM13 (Homo sapiens): relations recorded in MSigDB transcription factor motif sets

PRDM13 has its expression controlled by AHR; ATP12A; CDC5L; CEBPG; CRX; E4F1; ESR1; FOXO4; HIF1A; HNF1A; IRF7; JUN; KAT2B; LEF1; MAZ; MYB; MYOD1; NF1; ONECUT1; PAX2; PAX4; PBX1; PITX2; POU6F1; PPARA.
PRDM13 has its expression controlled by REPIN1; SP1; STAT5A; TCF4; TFCP2; ZEB1; ZHX2.